Organism: Homo sapiens
Source: DSigDB
Evidence: text mining of abstracts

Genes named with it (1):
- DDR2 (discoidin domain receptor tyrosine kinase 2): PMID 24353997, 19864029, 23661522, 20435959, 24397714

Compound: Prothiaden
